# sphingolipid biosynthetic process (GO:0030148)

Organism: Drosophila melanogaster
Source: FlyEnrichr library GO Biological Process GeneRIF Predicted zscore
Set type: genes predicted for the term from their co-expression with genes already linked to it

Genes (45):
- ACC (Acetyl-CoA carboxylase)
- Ace (Acetylcholine esterase)
- Acsl (Acyl-CoA synthetase long-chain)
- Actbeta (Activin-beta)
- Amph (Amphiphysin)
- anchor (anchor)
- Apoltp (Apolipoprotein lipid transfer particle)
- Blimp-1 (Blimp-1)
- bun (bunched)
- Cds (CDP-diacylglycerol synthase)
- CLIP-190 (Cytoplasmic linker protein 190)
- speck (speck)
- Dif (Dorsal-related immunity factor)
- dlg1 (discs large 1)
- drpr (draper)
- dsb (debris buster)
- eas (easily shocked)
- foxo (forkhead box, sub-group O)
- futsch (futsch)
- Gk1 (Glycerol kinase 1)
- gzl (godzilla E3 ubiquitin protein ligase)
- Lpin (Lipin)
- LpR1 (Lipophorin receptor 1)
- lqf (liquid facets)
- mino (minotaur)
- mxt (mextli)
- nec (necrotic)
- Nep4 (Neprilysin 4)
- Nf1 (Neurofibromin 1)
- norpA (no receptor potential A)
- Oda (Ornithine decarboxylase antizyme)
- Pde6 (Phosphodiesterase 6)
- PGRP-LC (Peptidoglycan recognition protein LC)
- Pkn (Protein kinase N)
- Plc21C (Phospholipase C at 21C)
- rdgB (retinal degeneration B)
- Rim2 (Replication in mitochondria 2)
- rut (rutabaga)
- Shal (Shaker cognate l)
- SLC22A (SLC22A family member)
- stmA (stambha A)
- unc-104 (uncoordinated-104)
- Wdr62 (WD repeat domain 62)
- whd (withered)
- wit (wishful thinking)
